meiotic chromosome segregation variant WBPhenotype:0001499
Caenorhabditis elegans, WormEnrichr library Phenotypes WormBase 2018

Set type: genes associated with a phenotype

Genes (25):
knl-1, ify-1, chs-1, air-2, him-3, ekl-1, sep-1, csr-1, fbxa-6, bir-1, rack-1, drh-3, hcp-2, bub-1, ego-1, coh-3, cpg-2, spdl-1, kle-2, npr-30, capg-2, unc-116, hcp-1, cpg-1, cls-2
